microRNA set: membrane depolarization during SA node cell action potential (GO:0086046)
Species: Rattus norvegicus
Database: miEAA, GO Annotations indirect mature

microRNAs (1):
rno-miR-1-3p
